GO term: lactate catabolic process
Species: Xenopus tropicalis
Database: Gene Ontology annotations
Description: The chemical reactions and pathways resulting in the breakdown of lactate.
Identifier: GO:1903457
Synonyms: lactate breakdown; lactate catabolism; lactate degradation
Parent terms: is a lactate metabolic process; is a monocarboxylic acid catabolic process
Aspect: biological process
Evidence codes: IBA biological aspect of ancestor

Genes annotated directly (1):
- ldhd (lactate dehydrogenase D): involved in, IBA
